Disease: Huntington's disease-like 1
Species: Rattus norvegicus
Database: Rat Genome Database disease ontology annotations
Description: A prion disease that is characterized by a phenocopy of Huntington disease (unwanted choreatic movements, behavioral and psychiatric disturbances and dementia) that has material basis in autosomal dominant inheritance of 8 extra octapeptide repeats in the prion protein (PRNP) gene on chromosome 20p13.
Identifier: DOID:0090103
Synonyms: early-onset prion disease with prominent psychiatric features; HDL1; HLN1; Huntington disease-like 1; Huntington-Like Neurodegenerative Disorder 1; Huntington-Like Neurodegenerative Disorder, Autosomal Dominant
Parent terms: is a Huntington's disease; is a prion disease
Evidence codes: ISO sequence orthology

Genes annotated directly (1):
- Prnp (prion protein): ISO from CTD; ISO from OMIM; ISO from ClinVar PMID:10050890
